Organism: Bos taurus
Source: Gene Ontology annotations
Aspect: biological process
Evidence codes: IBA biological aspect of ancestor; IDA direct assay; IEA electronic annotation; IMP mutant phenotype; ISS sequence or structural similarity

Genes annotated directly (8):
- FERMT3 (FERM domain containing kindlin 3): involved in, ISS
- ILK (integrin linked kinase): involved in, IBA; IEA
- LAMB1 (laminin subunit beta 1): involved in, IBA; IEA
- PIK3R1 (phosphoinositide-3-kinase regulatory subunit 1): involved in, IMP (occurs in fibroblast) PMID:19126672
- RHOA (ras homolog family member A): involved in, ISS; IEA
- SFRP1 (secreted frizzled related protein 1): acts upstream of or within, IDA PMID:18156211
- TEK (TEK receptor tyrosine kinase): involved in, ISS
- VAMP3 (vesicle associated membrane protein 3): involved in, ISS

Genes annotated directly: involved in, IBA (6):
MEGF9, LAMB2, LAMB3, LAMB4, PARVA, PARVG

Genes annotated directly: involved in, IEA (13):
PEAK1 ITGB7 ITGA4 RAC1 LAMA5 LAMC1 FER RAB1A POPDC1 FN1 ITGA8 SRCIN1 EFNA1

GO term: substrate adhesion-dependent cell spreading
The morphogenetic process that results in flattening of a cell as a consequence of its adhesion to a substrate.
Identifier: GO:0034446
Synonyms: cell spreading during cell substrate adhesion; substrate adhesion dependent cell spreading
Parent terms: is a cell-substrate adhesion
